# regulation of mRNA stability involved in response to stress (GO:0010610)

Organism: Homo sapiens
Source: miEAA, GO Annotations indirect mature

microRNAs (93):
hsa-let-7a-5p, hsa-let-7b-5p, hsa-let-7c-3p, hsa-let-7c-5p, hsa-let-7d-5p, hsa-let-7e-5p, hsa-let-7f-5p, hsa-let-7g-5p, hsa-let-7i-5p, hsa-miR-1229-3p, hsa-miR-1266-3p, hsa-miR-133a-5p, hsa-miR-138-5p, hsa-miR-140-5p, hsa-miR-1537-5p, hsa-miR-1538, hsa-miR-190a-3p, hsa-miR-193a-5p, hsa-miR-196a-5p, hsa-miR-196b-5p, hsa-miR-19a-5p, hsa-miR-19b-1-5p, hsa-miR-19b-2-5p, hsa-miR-200a-5p, hsa-miR-200b-5p,
hsa-miR-2113, hsa-miR-214-5p, hsa-miR-2355-5p, hsa-miR-320a-3p, hsa-miR-3668, hsa-miR-3688-5p, hsa-miR-3692-5p, hsa-miR-378a-3p, hsa-miR-3927-3p, hsa-miR-3935, hsa-miR-4433a-5p, hsa-miR-4433b-5p, hsa-miR-4458, hsa-miR-4474-3p, hsa-miR-4500, hsa-miR-4524b-3p, hsa-miR-4639-5p, hsa-miR-4718, hsa-miR-4745-3p, hsa-miR-4763-5p, hsa-miR-4774-5p, hsa-miR-4789-3p, hsa-miR-484, hsa-miR-491-5p, hsa-miR-4999-5p,
hsa-miR-5010-3p, hsa-miR-5011-5p, hsa-miR-5195-5p, hsa-miR-548a-3p, hsa-miR-548ae-3p, hsa-miR-548ah-3p, hsa-miR-548aj-3p, hsa-miR-548am-3p, hsa-miR-548aq-3p, hsa-miR-548ar-3p, hsa-miR-548az-3p, hsa-miR-548e-3p, hsa-miR-548f-3p, hsa-miR-548g-3p, hsa-miR-548j-3p, hsa-miR-548x-3p, hsa-miR-5681b, hsa-miR-577, hsa-miR-585-5p, hsa-miR-6075, hsa-miR-6131, hsa-miR-615-3p, hsa-miR-625-5p, hsa-miR-630, hsa-miR-642b-5p,
hsa-miR-6514-3p, hsa-miR-6747-3p, hsa-miR-6793-3p, hsa-miR-6798-3p, hsa-miR-6811-3p, hsa-miR-6814-5p, hsa-miR-6831-5p, hsa-miR-6885-3p, hsa-miR-7108-5p, hsa-miR-7160-3p, hsa-miR-7852-3p, hsa-miR-8080, hsa-miR-8485, hsa-miR-877-3p, hsa-miR-891a-3p, hsa-miR-9-5p, hsa-miR-98-5p, hsa-miR-99b-5p
